# 295 min post first-cleavage Ce

Organism: Caenorhabditis elegans
Source: WormBase development annotations

The time period encompassing the 295th minute post first cleavage at 20 Centigrade with respect to Sulston's lineage tree.

Genes expressed at this stage: WBPaper00040986 (72):
cdc-5L nhr-25 tbx-8 mir-57 glp-1 rad-54.L2 lin-11 nhr-23 ges-1 F16B12.6 ceh-32 F21D5.9 lin-26 ceh-16 ceh-21 pbrm-1 ceh-36 egl-5 gadr-1 nhr-171 C50F7.5 pal-1 nfyb-1 pha-4 nhr-69
saeg-2 lin-32 eef-1A.1 pros-1 dsl-1 alr-1 ttx-3 swsn-7 moe-3 zip-8 tps-2 tbx-9 die-1 cep-1 tbx-11 tlp-1 unc-130 sma-9 B0310.2 dhhc-10 mnm-2 egl-27 nhr-68 mab-5 elt-1
eor-1 sdz-28 pgp-3 vab-7 myrf-2 dpy-31 ama-1 attf-4 elt-6 sup-37 lin-39 ceh-43 T22C8.3 lsy-27 R144.3 rbm-26 madf-10 cnd-1 nhr-49 ceh-41 C25D7.10 fkh-4

Identifier: WBls:0000406
Parent terms: is a occurrent; is a C. elegans life stage occurring during enclosing embryo; part of enclosing embryo Ce
